Organism: Rattus norvegicus
Source: Alliance of Genome Resources disease annotations
Evidence codes: IEA electronic annotation

Associated genes (1):
- Esrrg (estrogen-related receptor gamma): implicated via orthology, IEA based on ESRRG (Hsa)

Disease: congenital nonprogressive movement disorder with ataxia and eye movement abnormalities
A syndrome characterized by infantile hypotonia, delayed walking with an ataxic or unsteady gait, speech articulation difficulties, and ptosis, strabismus, or gaze palsies that has material basis in heterozygous mutation in the ESRRG gene on chromosome 1q41.
Identifier: DOID:0070790
Synonyms: CONMAE
Parent terms: is a autosomal dominant disease; is a syndrome
